endoplasmic reticulum organization
Arabidopsis thaliana, Gene Ontology annotations

A process that is carried out at the cellular level which results in the assembly, arrangement of constituent parts, or disassembly of the endoplasmic reticulum.

Identifier: GO:0007029
Synonyms: endoplasmic reticulum organisation; ER organisation
Parent terms: is a organelle organization; part of endomembrane system organization
Child terms with annotated genes: endoplasmic reticulum membrane fusion (3); protein insertion into ER membrane (14); endoplasmic reticulum cisternal network organization (2); endoplasmic reticulum tubular network organization (7); endoplasmic reticulum membrane organization (14)
Aspect: biological process
Evidence codes: IBA biological aspect of ancestor; IEA electronic annotation; IMP mutant phenotype

Genes annotated directly (7):
- AT5G51510 (jagunal-like protein): involved in, IEA; IBA
- ERMO2 (Sec23/Sec24 protein transport family protein): acts upstream of or within, IMP PMID:25315606 | involved in, IMP PMID:19933202
- MVP1 (GDSL-like Lipase/Acylhydrolase superfamily protein): acts upstream of or within, IMP PMID:20626647; IMP PMID:23155454 | involved in, IBA
- NAI1 (basic helix-loop-helix (bHLH) DNA-binding superfamily protein): acts upstream of or within, IMP PMID:23155454
- NMD3 (nonsense-mediated mRNA decay NMD3 family protein): acts upstream of or within, IMP PMID:22558264
- SEC22 (Synaptobrevin family protein): involved in, IMP PMID:21205036
- SYTA (synaptotagmin A): acts upstream of or within, IMP PMID:30126867

Further genes annotated to more specific terms (35):
- AT1G01910 (P-loop containing nucleoside triphosphate hydrolases superfamily protein)
- AT1G51270 (vesicle-associated protein 1-4)
- AT1G72960 (Root hair defective 3 GTP-binding protein (RHD3))
- AT2G23830 (PapD-like superfamily protein)
- AT2G24330 (integral membrane metal-binding family protein (DUF2296))
- AT3G04830 (Protein prenylyltransferase superfamily protein)
- AT3G10350 (P-loop containing nucleoside triphosphate hydrolases superfamily protein)
- AT4G00170 (Plant VAMP (vesicle-associated membrane protein) family protein)
- AT4G05060 (PapD-like superfamily protein)
- AT4G12590 (ER membrane protein complex subunit-like protein (Protein of unknown function DUF106, transmembrane))
- AT4G16444 (tail-anchored protein insertion receptor WRB-like protein)
- AT4G21450 (PapD-like superfamily protein)
- AT4G24330 (hypothetical protein (DUF1682))
- AT4G31080 (integral membrane metal-binding family protein (DUF2296))
- AT5G03345 (membrane magnesium transporter-like protein)
- AT5G07960 (asterix-like protein)
- AT5G11560 (catalytics)
- AT5G28220 (Protein prenylyltransferase superfamily protein)
- AT5G47180 (Plant VAMP (vesicle-associated membrane protein) family protein)
- AT5G49945 (hypothetical protein (DUF1682))
- AT5G60730 (Anion-transporting ATPase)
- AT5G63220 (golgi-to-ER traffic-like protein)
- BTI1 (VIRB2-interacting protein 1)
- BTI2 (VIRB2-interacting protein 2)
- BTI3 (VIRB2-interacting protein 3)
- DMP1 (transmembrane protein, putative (DUF679 domain membrane protein 1))
- emb2731 (Uncharacterized protein family (UPF0172))
- MAMI (membrane-associated mannitol-induced)
- PVA12 (plant VAP homolog 12)
- RHD3 (Root hair defective 3 GTP-binding protein (RHD3))
- RL2 (Root hair defective 3 GTP-binding protein (RHD3))
- RTNLB13 (Reticulan like protein B13)
- RTNLB3 (Reticulan like protein B3)
- VAP27-1 (vesicle associated protein)
- VAP27-2 (vamp/synaptobrevin-associated protein 27-2)
